congenital glutamine deficiency
Danio rerio, Alliance of Genome Resources disease annotations

An amino acid metabolic disorder characterized by onset at birth of encephalopathy, lack of normal development, seizures, and hypotonia associated with variable brain abnormalities that has material basis in homozygous mutation in the GLUL gene on chromosome 1q25.3.

Identifier: DOID:0070544
Synonyms: CONGENITAL BRAIN DYSGENESIS DUE TO GLUTAMINE SYNTHETASE DEFICIENCY; GLND; Glutamine synthase deficiency, congenital systemic; Glutamine synthetase deficiency, congenital systemic
Parent terms: is a autosomal recessive disease; is a amino acid metabolic disorder
Evidence codes: IEA electronic annotation

Associated genes (2):
- glula (glutamate-ammonia ligase (glutamine synthase) a): implicated via orthology, IEA based on GLUL (Hsa)
- glulb (glutamate-ammonia ligase (glutamine synthase) b): implicated via orthology, IEA based on GLUL (Hsa)
